# Brain_Wong05_31genes

Organism: Homo sapiens
Source: GeneSigDB
Tissue: Brain
Study organism: Human
Platform: affy_U133A
Source paper: PMID 15665281, Table51

Table 5. Genes that are differentially expressed between two potential subgroups of JPA

Genes (16):
- SOCS3 (suppressor of cytokine signaling 3)
- POSTN (periostin)
- ESM1 (endothelial cell specific molecule 1)
- LOXL2 (lysyl oxidase like 2)
- IGFBP3 (insulin like growth factor binding protein 3)
- MBP (myelin basic protein)
- CDH5 (cadherin 5)
- RND3 (Rho family GTPase 3)
- VEGFA (vascular endothelial growth factor A)
- LAMB1 (laminin subunit beta 1)
- PTGS2 (prostaglandin-endoperoxide synthase 2)
- FN1 (fibronectin 1)
- CCN2 (cellular communication network factor 2)
- COL9A1 (collagen type IX alpha 1 chain)
- CXCL8 (C-X-C motif chemokine ligand 8)
- PLP1 (proteolipid protein 1)
